methionyl-tRNA aminoacylation
Saccharomyces cerevisiae S288C, Gene Ontology annotations

The process of coupling methionine to methionyl-tRNA, catalyzed by methionyl-tRNA synthetase. The methionyl-tRNA synthetase is a class-I synthetase. The activated amino acid is transferred to the 2'-OH group of a methionine-accetping tRNA. The 2'-O-aminoacyl-tRNA will ultimately migrate to the 3' position via transesterification.

Identifier: GO:0006431
Parent terms: is a tRNA aminoacylation for protein translation
Aspect: biological process
Evidence codes: IBA biological aspect of ancestor; IDA direct assay; IEA electronic annotation; IMP mutant phenotype; NAS non-traceable author statement

Genes annotated directly (4):
- MSM1 (methionine--tRNA ligase MSM1): involved in, IMP PMID:2645139; IEA; IBA
- MES1 (methionine--tRNA ligase MES1): involved in, NAS PMID:11069915; IDA PMID:3312199; IEA; IBA
- ARC1 (Arc1p): involved in, NAS PMID:11069915
- GUS1 (glutamate--tRNA ligase GUS1): involved in, NAS PMID:11069915

Complexes and other annotated entities (1):
- Methionyl glutamyl tRNA synthetase complex: involved in, NAS PMID:11069915
